abnormal truncus arteriosus septation
Mus musculus, Mouse Genome Informatics, Mammalian Phenotype annotations of single-gene genotypes

anomaly in the process of dividing the common arterial trunk arising out of both heart ventricles to divide into the aorta and pulmonary artery during development

Identifier: MP:0010454
Synonyms: abnormal aortico-pulmonary septum formation; abnormal common arterial trunk septation
Parent terms: is a abnormal cardiac outflow tract development
Child terms with annotated genes: persistent truncus arteriosus (84); aortopulmonary window (2); common truncal valve (7)

Genes whose perturbation gives this phenotype (30):
- Gata4 (GATA binding protein 4): Gata4<tm1Sho>/Gata4<tm1Sho> PMID:11297508
- Pitx2 (paired-like homeodomain transcription factor 2): Pitx2<tm1Jfm>/Pitx2<tm1Jfm> PMID:10499585
- Tgfbr3 (transforming growth factor, beta receptor III): Tgfbr3<tm1.1Jba>/Tgfbr3<tm1.1Jba> PMID:17704211
- Vegfa (vascular endothelial growth factor A): Vegfa<tm1.1Nagy>/Vegfa<tm1.1Nagy> PMID:10952892
- Fuz (fuzzy planar cell polarity protein): Fuz<Gt(OSTGST001398)Lex>/Fuz<Gt(OSTGST001398)Lex> PMID:19767740
- Jun (Jun proto-oncogene, AP-1 transcription factor subunit): Jun<tm5.1(Junb)Wag>/Jun<tm5.1(Junb)Wag> PMID:11818961
- Ltbp1 (latent transforming growth factor beta binding protein 1): Ltbp1<tm1Veto>/Ltbp1<tm1Veto> PMID:17804598; Ltbp1<tm2Veto>/Ltbp1<tm2Veto> PMID:17804598
- Sox11 (SRY (sex determining region Y)-box 11): Sox11<tm1Weg>/Sox11<tm1Weg> PMID:15254231
- gpg2: gpg2/gpg2 PMID:19235720
- Wdpcp (WD repeat containing planar cell polarity effector): Wdpcp<cys40>/Wdpcp<cys40> PMID:24302887
- Tbx1 (T-box 1): Tbx1<tm1Bld>/Tbx1<tm1Bld> PMID:11971873
- gpg1: gpg1/gpg1 PMID:19235720
- Cfc1 (cryptic, EGF-CFC family member 1): Cfc1<tm1Cbm>/Cfc1<tm1Cbm> PMID:10574770
- Rxra (retinoid X receptor alpha): Rxra<tm1Rev>/Rxra<tm1Rev> PMID:7926783
- Tbx2 (T-box 2): Tbx2<tm1Pa>/Tbx2<tm1Pa> PMID:15459098
- Map2k5 (mitogen-activated protein kinase kinase 5): Map2k5<tm1Ctr>/Map2k5<tm1Ctr> PMID:15601854
- Tgfb2 (transforming growth factor, beta 2): Tgfb2<tm1Doe>/Tgfb2<tm1Doe> PMID:11390347
- Aldh1a2 (aldehyde dehydrogenase family 1, subfamily A2): Aldh1a2<tm1Dll>/Aldh1a2<tm1Dll> PMID:12563036
- Smad6 (SMAD family member 6): Smad6<tm1Glvn>/Smad6<tm1Glvn> PMID:10655064
- Cited2 (Cbp/p300-interacting transactivator, with Glu/Asp-rich carboxy-terminal domain, 2): Cited2<tm1Jpmb>/Cited2<tm1Jpmb> PMID:11823447
- Fgf8 (fibroblast growth factor 8): Fgf8<tm1Mrc>/Fgf8<tm3Mrc> PMID:14623825
- gpg5: gpg5/gpg5 PMID:19235720
- Ntrk3 (neurotrophic tyrosine kinase, receptor, type 3): Ntrk3<tm1Par>/Ntrk3<tm1Par> PMID:9405689
- Fgfr2 (fibroblast growth factor receptor 2): Fgfr2<tm3Dsn>/Fgfr2<tm3Dsn> PMID:16687131
- Tfap2a (transcription factor AP-2, alpha): Tfap2a<tm1Will>/Tfap2a<tm1Will> PMID:11744375
- gpg4: gpg4/gpg4 PMID:19235720
- Ssr1 (signal sequence receptor, alpha): Ssr1<Gt(ble-lacZl)16Brr>/Ssr1<Gt(ble-lacZl)16Brr> PMID:17015483
- Fbln1 (fibulin 1): Fbln1<Gt(XST011)Byg>/Fbln1<Gt(XST011)Byg> PMID:18538758
- Atmin (ATM interactor): Atmin<gpg6>/Atmin<gpg6> PMID:19235720
- gpg3: gpg3/gpg3 PMID:19235720

Further genes annotated to more specific terms (75):
Adam19, Ate1, b2b1060Clo, b2b1625Clo, b2b1854Clo, b2b1879Clo, b2b1941Clo, b2b2140Clo, b2b243.1Clo, b2b243Clo, b2b2736.2Clo, b2b2736Clo, b2b2966Clo, b2b3077Clo, b2b3260Clo, b2b540Clo, b2b954Clo, Bmpr2, Brd2, Carm1, Cc2d2a, Ccp110, Cert1, Chrd, Chtop,
Cplane1, Cplane2, Dhx35, Dock1, Dvl2, Dvl3, Ece1, Ednra, Flna, Foxp1, Gata3, hlb549, Hoxa3, Ift140, Ift88, Lama5, Lrp2, Mecom, Meis2, Morc2a, Mosmo, Mrtfb, Ndst1, Nf1, Nrp1,
Ntf3, Nxn, Parva, Pax3, Pbx1, Pcsk5, Pcsk6, Pierce1, Plxnd1, Pnn, Psph, Ptcra, Qsox1, Rdh10, Sema3c, Setd5, Sh3pxd2a, Snx17, Sox4, Ssr2, Tab1, Tbc1d32, Tcf7l2, Vangl2, Wnt5a
